Organism: Homo sapiens
Source: Enrichr library Enrichr Users Contributed Lists 2020
Set type: gene lists contributed by users
Resource: https://maayanlab.cloud/Enrichr

Down-regulated or lower (73):
ABCE1 ACAA2 ACADM ACTR2 AHSA1 AMPD2 AP2M1 ARF1 ATP6V1E1 ATP6V1F BCAP31 BZW1 CACYBP CAT CD44 COPZ1 CSE1L CYFIP1 DDB1 DDOST DDT DDTL DPP3 DPYSL2 EHD1
EHD4 EML2 ERP44 FDPS GANAB GMPPA GSTP1 HSD17B12 HSD17B4 IFITM2 IFITM3 IMPDH2 LCP2 LETM1 LRRC59 LRRFIP1 LRRFIP2 ME2 MVP MYO1C NAP1L1 NDUFS1 NSFL1C NUDT5 PARK7
PDCD5 PEPD PLEK PLGRKT PON3 PSMC6 PSMD2 PSMD6 RAB2A RAB32 RAC1 RER1 RRAS SAR1A SCAMP2 SUCLG1 TPM1 TPM3 TPP1 UBAP2L UBE2N UBE2NL UFM1

Gene list: tg/wt sig 0,365
